Organism: Homo sapiens
Source: Gene Ontology annotations
Aspect: cellular component
Evidence codes: IBA biological aspect of ancestor; IDA direct assay; IEA electronic annotation; IPI physical interaction

Genes annotated directly (10):
- STRAP (serine/threonine kinase receptor associated protein): part of, IDA PMID:17178713; IPI PMID:17178713; IDA PMID:18984161; IBA
- GEMIN2 (gem nuclear organelle associated protein 2): part of, IDA PMID:17178713; IPI PMID:17178713; IDA PMID:18984161; IBA
- GEMIN6 (gem nuclear organelle associated protein 6): part of, IDA PMID:17178713; IPI PMID:17178713; IDA PMID:18984161; IBA
- GEMIN7 (gem nuclear organelle associated protein 7): part of, IDA PMID:17178713; IPI PMID:17178713; IDA PMID:18984161
- FMR1 (fragile X messenger ribonucleoprotein 1): colocalizes with, IDA PMID:18093976
- GEMIN5 (gem nuclear organelle associated protein 5): part of, IDA PMID:17178713; IPI PMID:17178713; IDA PMID:18984161; IDA PMID:20513430; 1 more
- DDX20 (DEAD-box helicase 20): part of, IDA PMID:17178713; IPI PMID:17178713; IDA PMID:18984161; IBA
- GEMIN8 (gem nuclear organelle associated protein 8): part of, IDA PMID:16434402; IDA PMID:17178713; IPI PMID:17178713; IDA PMID:18984161; 2 more
- GEMIN4 (gem nuclear organelle associated protein 4): part of, IDA PMID:17178713; IPI PMID:17178713; IDA PMID:18984161; IEA; 1 more
- SMN1 (survival of motor neuron 1, telomeric): part of, IDA PMID:11283611; IDA PMID:17178713; IPI PMID:17178713; IDA PMID:18093976; 2 more

GO term: SMN complex
A protein complex that contains the survival motor neuron (SMN) protein and at least eight additional integral components, including the Gemin2-8 and Unrip proteins; the complex is found in the cytoplasm and in nuclear Gems, and is involved in spliceosomal snRNP assembly in the cytoplasm and in pre-mRNA splicing in the nucleus.
Identifier: GO:0032797
Synonyms: SMN core complex; survival motor neuron complex
Parent terms: is a Sm-like protein family complex; part of SMN-Sm protein complex
